iron deficiency anemia
Homo sapiens, Rat Genome Database disease ontology annotations

A microcytic anemia that is characterized by pallor, fatigue, lightheadedness, and weakness and has material basis in low total body iron causing impaired synthesis of red blood cells.

Identifier: DOID:11758
Synonyms: iron deficiency anemias
Parent terms: is a hypochromic microcytic anemia; is a iron metabolism disease; is a nutritional deficiency disease
Evidence codes: EXP inferred from experiment; IAGP association of genotype and phenotype; IDA direct assay; IEP expression pattern; ISO sequence orthology

Genes annotated directly (40):
- APP (amyloid beta precursor protein): ISO PMID:18723004
- ATP7A (ATPase copper transporting alpha): ISO PMID:15637178; ISO PMID:23776592 | severity, ISO PMID:23776592
- C1QA (complement C1q A chain): ISO PMID:18723004
- CDK13 (cyclin dependent kinase 13): IAGP from ClinVar PMID:25741868
- COL17A1 (collagen type XVII alpha 1 chain): IAGP from ClinVar PMID:25741868
- CRP (C-reactive protein): ISO PMID:19730160
- CRYBA1 (crystallin beta A1): IAGP from ClinVar PMID:11006214
- CST3 (cystatin C): ISO PMID:18723004
- ECHS1 (enoyl-CoA hydratase, short chain 1): IAGP from ClinVar PMID:25741868
- F7 (coagulation factor VII): IAGP from ClinVar
- FN1 (fibronectin 1): ISO PMID:18723004
- GLDC (glycine decarboxylase): IAGP from ClinVar
- GNB2 (G protein subunit beta 2): IAGP from ClinVar PMID:25741868
- GPX1 (glutathione peroxidase 1): ISO PMID:7861256 | treatment, IDA PMID:24691014
- GSR (glutathione-disulfide reductase): IEP PMID:25097522
- HAMP (hepcidin antimicrobial peptide): ISO PMID:17218383; ISO PMID:22457245
- HCFC1 (host cell factor C1): IAGP from ClinVar PMID:28492532
- HFE (homeostatic iron regulator): IAGP PMID:29194702
- HP (haptoglobin): IEP PMID:647925
- IL6 (interleukin 6): ISO PMID:18808386 | treatment, ISO PMID:31524964
- IREB2 (iron responsive element binding protein 2): ISO PMID:10095770; ISO PMID:18549630
- ITGA2 (integrin subunit alpha 2): IAGP PMID:12225391
- KAT5 (lysine acetyltransferase 5): ISO PMID:18723004
- KRAS (KRas proto-oncogene, GTPase): IAGP from ClinVar PMID:20147967
- LRP2 (LDL receptor related protein 2): IAGP from ClinVar PMID:24406863
- MB (myoglobin): ISO PMID:956378
- MPO (myeloperoxidase): IAGP from ClinVar PMID:15108282
- PLA2G6 (phospholipase A2 group VI): IAGP from ClinVar PMID:18414213
- PON1 (paraoxonase 1): IEP PMID:16684543 | treatment, IDA PMID:26926576
- PTEN (phosphatase and tensin homolog): IAGP from ClinVar PMID:21194675
- RNU6ATAC (RNA, U6atac small nuclear): IAGP from ClinVar PMID:25741868
- SLC11A2 (solute carrier family 11 member 2): EXP from CTD PMID:17116712; ISO PMID:17116743
- SLC4A1 (solute carrier family 4 member 1 (Diego blood group)): ISO PMID:1317772
- SOD1 (superoxide dismutase 1): EXP from CTD PMID:17057260
- SOX5 (SRY-box transcription factor 5): IAGP from ClinVar PMID:25741868
- TF (transferrin): susceptibility, IAGP PMID:11703331
- TFRC (transferrin receptor): EXP from CTD PMID:16733738; IEP PMID:15104997; IEP PMID:17877204; 1 more
- TMPRSS6 (transmembrane serine protease 6): EXP from CTD PMID:18408718
- TNF (tumor necrosis factor): IAGP PMID:18716131
- UNC93B1 (unc-93B1 regulator of TLR signaling): IAGP from ClinVar PMID:38780621
